lung lobe development
Rattus norvegicus, Gene Ontology annotations

The biological process whose specific outcome is the progression of a lung lobe from an initial condition to its mature state. This process begins with the formation of a lung lobe by branching morphogenesis and ends with the mature structure. A lung lobe is one of the rounded projections that compose the lung.

Identifier: GO:0060462
Parent terms: is a animal gross anatomical part developmental process; part of lung development
Child terms with annotated genes: lung lobe morphogenesis (8)
Aspect: biological process
Evidence codes: IEP expression pattern

Genes annotated directly (1):
- Bmp4 (bone morphogenetic protein 4): involved in, IEP PMID:15991191

Further genes annotated to more specific terms (8):
- Fgfr2 (fibroblast growth factor receptor 2)
- Foxf1 (forkhead box F1)
- Gata4 (GATA binding protein 4)
- Grhl2 (grainyhead-like transcription factor 2)
- Igf1 (insulin-like growth factor 1)
- Lif (LIF, interleukin 6 family cytokine)
- Shh (sonic hedgehog signaling molecule)
- Tgfbr2 (transforming growth factor, beta receptor 2)
